vasodilation
Macaca mulatta, Gene Ontology annotations

An increase in the internal diameter of blood vessels, especially arterioles or capillaries, due to relaxation of smooth muscle cells that line the vessels, and usually resulting in a decrease in blood pressure.

Identifier: GO:0042311
Synonyms: positive regulation of blood vessel size; vasodilatation
Parent terms: is a blood vessel diameter maintenance
Child terms with annotated genes: norepinephrine-epinephrine-mediated vasodilation involved in regulation of systemic arterial blood pressure (3); relaxation of vascular associated smooth muscle (4)
Aspect: biological process
Evidence codes: IBA biological aspect of ancestor; IEA electronic annotation; ISS sequence or structural similarity

Genes annotated directly (6):
- ADORA2B (adenosine A2b receptor): involved in, IBA
- AGTR2 (angiotensin II receptor type 2): involved in, IBA; IEA
- BDKRB2 (bradykinin receptor B2): involved in, IBA; IEA
- F2RL1 (F2R like trypsin receptor 1): involved in, IEA; ISS
- GPER1 (G protein-coupled estrogen receptor 1): acts upstream of positive effect, ISS
- KCNMA1 (potassium calcium-activated channel subfamily M alpha 1): involved in, IBA

Genes annotated directly: involved in, IEA (7):
- KNG1 (kininogen 1)
- A0A1D5R8D2
- CPS1 (carbamoyl-phosphate synthase 1)
- DRD1 (dopamine receptor D1)
- INS (insulin)
- FBN1 (fibrillin 1)
- NOS1 (nitric oxide synthase 1)

Further genes annotated to more specific terms (6):
ADRB2, ADRB1, SOD1, RGS2, PRKG1, ADRB3
